Organism: Homo sapiens
Source: Harmonizome dataset HMDB Metabolites of Enzymes
Set type: metabolite
Association: protein-metabolite associations by manual literature curation
Measurement: association by literature curation

Genes (34):
- APOA1 (apolipoprotein A1)
- APOA4 (apolipoprotein A4)
- APOA5 (apolipoprotein A5)
- APOB (apolipoprotein B)
- APOC3 (apolipoprotein C3)
- APOE (apolipoprotein E)
- CD36 (CD36 molecule (CD36 blood group))
- CEL (carboxyl ester lipase)
- CES1 (carboxylesterase 1)
- CETP (cholesteryl ester transfer protein)
- CPT1A (carnitine palmitoyltransferase 1A)
- CPT1B (carnitine palmitoyltransferase 1B)
- CPT2 (carnitine palmitoyltransferase 2)
- DGAT1 (diacylglycerol O-acyltransferase 1)
- DGAT2 (diacylglycerol O-acyltransferase 2)
- LIPA (lipase A, lysosomal acid type)
- LIPC (lipase C, hepatic type)
- LIPE (lipase E, hormone sensitive type)
- LIPF (lipase F, gastric type)
- LIPG (lipase G, endothelial type)
- LPL (lipoprotein lipase)
- MGLL (monoglyceride lipase)
- MOGAT1 (monoacylglycerol O-acyltransferase 1)
- MOGAT2 (monoacylglycerol O-acyltransferase 2)
- MOGAT3 (monoacylglycerol O-acyltransferase 3)
- MTTP (microsomal triglyceride transfer protein)
- P4HB (prolyl 4-hydroxylase subunit beta)
- PLB1 (phospholipase B1)
- PNLIP (pancreatic lipase)
- PNLIPRP1 (pancreatic lipase related protein 1)
- PNLIPRP2 (pancreatic lipase related protein 2 (gene/pseudogene))
- PNPLA3 (patatin like domain 3, 1-acylglycerol-3-phosphate O-acyltransferase)
- PNPLA4 (patatin like domain 4, phospholipase and triacylglycerol lipase)
- SLC27A1 (solute carrier family 27 member 1)

Gene set: TG(20:4(5Z,8Z,11Z,14Z)/22:4(7Z,10Z,13Z,16Z)/22:2(13Z,16Z))
Link: http://www.hmdb.ca/metabolites/HMDB54244
